# Rho-activating G protein-coupled receptor signaling pathway

Organism: Homo sapiens
Source: Gene Ontology annotations
Aspect: biological process
Evidence codes: IDA direct assay; IEA electronic annotation; IMP mutant phenotype

A G protein-coupled receptor signaling pathway in which the signal is transmitted via the activation of Rho activity. Rho is a family of small (~21 kDa) signaling G proteins that include RhoA, Cdc42, and Rac1.

Genes annotated directly (7):
- ARHGEF12 (Rho guanine nucleotide exchange factor 12): involved in, IDA PMID:11094164
- ADGRG1 (adhesion G protein-coupled receptor G1): involved in, IMP PMID:28424266; IDA PMID:33097663; IDA PMID:35418682; IDA PMID:39389061; 1 more
- ARHGEF1 (Rho guanine nucleotide exchange factor 1): involved in, IDA PMID:9641916
- ADGRL3 (adhesion G protein-coupled receptor L3): involved in, IDA PMID:35418682; IEA
- P2RY8 (P2Y receptor family member 8): involved in, IDA PMID:25274307
- GNA13 (G protein subunit alpha 13): involved in, IDA PMID:10199825; IDA PMID:11094164; IDA PMID:12515866; IDA PMID:25274307; 2 more
- GNA12 (G protein subunit alpha 12): involved in, IDA PMID:11094164; IDA PMID:12515866; IEA

Identifier: GO:0160221
Parent terms: is a G protein-coupled receptor signaling pathway
